Hey
Homo sapiens, Harmonizome dataset Sanger Dependency Map Cancer Cell Line Proteomics

Link: https://cellmodelpassports.sanger.ac.uk/passports/SIDM00968
Set type: cell line
Association: gene-cell line associations by differential expression of genes across cell lines
Measurement: protein expression by mass spectrometry

Higher abundance (100):
ARNT, BZW1, CCDC71, CDC20, CRCP, EIF2A, EIF3D, EIF3E, EIF3H, EMG1, EML6, ESRP1, FOSL1, FXR1, G3BP1, GINS1, HEBP1, JUN, KLHDC4, KPNA2, KPNA7, KRT9, LOC105374685, LRRC20, MEA1,
MMP27, MRPS2, PABPC1L, PBX3, PIR, PNO1, POP1, PSMD2, RANGAP1, RGS10, RIC8A, RNF185, RPL10A, RPL11, RPL12, RPL13, RPL13A, RPL14, RPL15, RPL17, RPL18, RPL18A, RPL21, RPL23, RPL23A,
RPL26, RPL27, RPL28, RPL3, RPL30, RPL31, RPL32, RPL34, RPL35, RPL35A, RPL37A, RPL4, RPL5, RPL6, RPL7, RPL7A, RPL8, RPL9, RPLP0, RPS10, RPS10P5, RPS11, RPS13, RPS14, RPS15A,
RPS16, RPS17, RPS18, RPS19, RPS23, RPS24, RPS25, RPS26, RPS27, RPS3, RPS4X, RPS6, RPS7, RPS8, RPS9, SDSL, SETD1A, TFAP4, TSLIG3A, TUBB6, TXNDC9, UAP1, WDR54, YTHDF3, ZFAND1

Lower abundance (98):
- SLC9A6 (solute carrier family 9 member A6)
- CREG1 (cellular repressor of E1A stimulated genes 1)
- SYNE1 (spectrin repeat containing nuclear envelope protein 1)
- STX10 (syntaxin 10)
- LAYN (layilin)
- GNPAT (glyceronephosphate O-acyltransferase)
- SLC9D1 (solute carrier family 9 member D1)
- MSLN (mesothelin)
- SCLY (selenocysteine lyase)
- MTIF3 (mitochondrial translational initiation factor 3)
- SMARCA2 (SWI/SNF related BAF chromatin remodeling complex subunit ATPase 2)
- TRADD (TNFRSF1A associated via death domain)
- SIDT1 (SID1 transmembrane family member 1)
- MDH2 (malate dehydrogenase 2)
- ESYT2 (extended synaptotagmin 2)
- DAXX (death domain associated protein)
- RABAC1 (Rab acceptor 1)
- KDM4E (lysine demethylase 4E)
- IRS2 (insulin receptor substrate 2)
- HSD17B10 (hydroxysteroid 17-beta dehydrogenase 10)
- EIF1AX (eukaryotic translation initiation factor 1A X-linked)
- RALBP1 (ralA binding protein 1)
- TAX1BP1 (Tax1 binding protein 1)
- PLEKHM1 (pleckstrin homology and RUN domain containing M1)
- ARFGEF3 (ARFGEF family member 3)
- CAPZA2 (capping actin protein of muscle Z-line subunit alpha 2)
- ENPP3 (ectonucleotide pyrophosphatase/phosphodiesterase 3)
- ATP8B1 (ATPase phospholipid transporting 8B1)
- AACS (acetoacetyl-CoA synthetase)
- TM9SF1 (transmembrane 9 superfamily member 1)
- H2AC3P (H2A clustered histone 3, pseudogene)
- HMGN5 (high mobility group nucleosome binding domain 5)
- CUX1 (cut like homeobox 1)
- FTH1 (ferritin heavy chain 1)
- ENPP4 (ectonucleotide pyrophosphatase/phosphodiesterase 4)
- PER1 (period circadian regulator 1)
- PDIA4 (protein disulfide isomerase family A member 4)
- PPIE (peptidylprolyl isomerase E)
- C18orf63 (chromosome 18 open reading frame 63)
- KDM1B (lysine demethylase 1B)
- TP53RK (TP53 regulating kinase)
- PIEZO1 (piezo type mechanosensitive ion channel component 1 (Er blood group))
- TEX11 (testis expressed 11)
- DNAJA4 (DnaJ heat shock protein family (Hsp40) member A4)
- CENPQ (centromere protein Q)
- TPMT (thiopurine S-methyltransferase)
- GVINP1 (GTPase, very large interferon inducible pseudogene 1)
- SPAG1 (sperm associated antigen 1)
- FERMT3 (FERM domain containing kindlin 3)
- SPOUT1 (SPOUT domain containing methyltransferase 1)
- SURF2 (surfeit 2)
- B3GALT6 (beta-1,3-galactosyltransferase 6)
- CACNA2D1 (calcium voltage-gated channel auxiliary subunit alpha2delta 1)
- CEP41 (centrosomal protein 41)
- TPR (translocated promoter region, nuclear basket protein)
- CIMIP2A (ciliary microtubule inner protein 2A)
- EPB41L1 (erythrocyte membrane protein band 4.1 like 1)
- MECP2 (methyl-CpG binding protein 2)
- SSX8P (SSX family member 8, pseudogene)
- IREB2 (iron responsive element binding protein 2)
- DENND4C (DENN domain containing 4C)
- CGNL1 (cingulin like 1)
- SLC25A10 (solute carrier family 25 member 10)
- ACOT13 (acyl-CoA thioesterase 13)
- POGLUT1 (protein O-glucosyltransferase 1)
- LSM8 (LSM8 homolog, U6 small nuclear RNA associated)
- CENPU (centromere protein U)
- H6PD (hexose-6-phosphate dehydrogenase/glucose 1-dehydrogenase)
- GMPR2 (guanosine monophosphate reductase 2)
- MED28 (mediator complex subunit 28)
- SSBP1 (single stranded DNA binding protein 1)
- ASPA (aspartoacylase)
- BPHL (biphenyl hydrolase like)
- VAC14 (VAC14 component of PIKFYVE complex)
- RIOK1 (RIO kinase 1)
- ATP11A (ATPase phospholipid transporting 11A)
- HSBP1 (heat shock factor binding protein 1)
- PDE6D (phosphodiesterase 6D)
- RBFA (ribosome binding factor A)
- KIAA1671 (KIAA1671)
- FIS1 (fission, mitochondrial 1)
- VPS26B (VPS26 retromer complex component B)
- UBE2Q1 (ubiquitin conjugating enzyme E2 Q1)
- SMARCC2 (SWI/SNF related BAF chromatin remodeling complex subunit C2)
- COL1A1 (collagen type I alpha 1 chain)
- ECH1 (enoyl-CoA hydratase 1)
- COQ5 (coenzyme Q5, methyltransferase)
- PDLIM3 (PDZ and LIM domain 3)
- KNG1 (kininogen 1)
- SIRT5 (sirtuin 5)
- USE1 (unconventional SNARE in the ER 1)
- SP1 (Sp1 transcription factor)
- ADH7 (alcohol dehydrogenase 7 (class IV), mu or sigma polypeptide)
- SAMD1 (sterile alpha motif domain containing 1)
- HMCES (5-hydroxymethylcytosine binding, ES cell specific)
- GTF2I (general transcription factor IIi)
- MOCS1 (molybdenum cofactor synthesis 1)
- NBR1 (NBR1 autophagy cargo receptor)
